# ABarpppapp

Organism: Caenorhabditis elegans
Source: Alliance of Genome Resources curated wild-type expression

embryonic cell

Genes expressed here (2):
- egl-18 (Putative transcription factor egl-18): (Nematoda Life Stage, in situ reporter) PMID:11532911
- elt-6 (Transcription factor elt-6): (Nematoda Life Stage, in situ reporter) PMID:11532911

Identifier: WBbt:0006572
Parent terms: is a embryonic cell
